Set: ME-180
Species: Homo sapiens
Database: Harmonizome dataset Sanger Dependency Map Cancer Cell Line Proteomics
Description: cell line derived from Cervical Carcinoma Metastasis (Cell Model Passports, SIDM00627)
Link: https://cellmodelpassports.sanger.ac.uk/passports/SIDM00627
Set type: cell line
Association: gene-cell line associations by differential expression of genes across cell lines
Measurement: protein expression by mass spectrometry

Higher abundance (98):
- GNG10 (G protein subunit gamma 10)
- PCDH1 (protocadherin 1)
- HCCS (holocytochrome c synthase)
- DNAJB12 (DnaJ heat shock protein family (Hsp40) member B12)
- COMTD1 (catechol-O-methyltransferase domain containing 1)
- CORO2A (coronin 2A)
- KRT4 (keratin 4)
- STX17 (syntaxin 17)
- NCBP1 (nuclear cap binding protein subunit 1)
- IGHVII-60-1 (immunoglobulin heavy variable (II)-60-1 (pseudogene))
- OPA1 (OPA1 mitochondrial dynamin like GTPase)
- P3H2 (prolyl 3-hydroxylase 2)
- ENDOG (endonuclease G)
- TREX1 (three prime repair exonuclease 1)
- LOC105375484 (uncharacterized LOC105375484)
- PTGES2 (prostaglandin E synthase 2)
- ASS1 (argininosuccinate synthase 1)
- EPB41L1 (erythrocyte membrane protein band 4.1 like 1)
- ESRRB (estrogen related receptor beta)
- HK1 (hexokinase 1)
- IDH3A (isocitrate dehydrogenase (NAD(+)) 3 catalytic subunit alpha)
- CUL4A (cullin 4A)
- ABHD17B (abhydrolase domain containing 17B, depalmitoylase)
- IL18 (interleukin 18)
- TRIP4 (thyroid hormone receptor interactor 4)
- CD276 (CD276 molecule)
- GTPBP8 (GTP binding protein 8)
- LMCD1 (LIM and cysteine rich domains 1)
- KRT5 (keratin 5)
- RAP2B (RAP2B, member of RAS oncogene family)
- TSPYL1 (TSPY like 1)
- TGM1 (transglutaminase 1)
- SRGAP2 (SLIT-ROBO Rho GTPase activating protein 2)
- QSER1 (glutamine and serine rich 1)
- KRT13 (keratin 13)
- KRT17 (keratin 17)
- MICU1 (mitochondrial calcium uptake 1)
- CSNK1A1 (casein kinase 1 alpha 1)
- ALDH3A2 (aldehyde dehydrogenase 3 family member A2)
- CAPN1 (calpain 1)
- EPPK1 (epiplakin 1)
- DDX50 (DExD-box helicase 50)
- OLFML2A (olfactomedin like 2A)
- NANS (N-acetylneuraminate synthase)
- MCU (mitochondrial calcium uniporter)
- DHRS1 (dehydrogenase/reductase 1)
- SURF1 (SURF1 cytochrome c oxidase assembly factor)
- TRIM23 (tripartite motif containing 23)
- FXN (frataxin)
- IDH3B (isocitrate dehydrogenase (NAD(+)) 3 non-catalytic subunit beta)
- DEDD2 (death effector domain containing 2)
- SYNE2 (spectrin repeat containing nuclear envelope protein 2)
- TRAPPC4 (trafficking protein particle complex subunit 4)
- TOM1L2 (target of myb1 like 2 membrane trafficking protein)
- ERP44 (endoplasmic reticulum protein 44)
- NDUFB9 (NADH:ubiquinone oxidoreductase subunit B9)
- CRAT (carnitine O-acetyltransferase)
- HYCC1 (hyccin PI4KA lipid kinase complex subunit 1)
- SAR1A (secretion associated Ras related GTPase 1A)
- ERAP1 (endoplasmic reticulum aminopeptidase 1)
- PLCD3 (phospholipase C delta 3)
- HMOX1 (heme oxygenase 1)
- MED22 (mediator complex subunit 22)
- ANXA11 (annexin A11)
- HIGD2A (HIG1 hypoxia inducible domain family member 2A)
- NOTCH1 (notch receptor 1)
- GM2A (ganglioside GM2 activator)
- VDAC2 (voltage dependent anion channel 2)
- SUPV3L1 (Suv3 like RNA helicase)
- GLE1 (GLE1 RNA export mediator)
- ALDH4A1 (aldehyde dehydrogenase 4 family member A1)
- SLC1A3 (solute carrier family 1 member 3)
- COXFA4 (cytochrome c oxidase associated subunit FA4)
- ATP1B3 (ATPase Na+/K+ transporting subunit beta 3)
- RAB11B (RAB11B, member RAS oncogene family)
- KIF20A (kinesin family member 20A)
- SPTBN2 (spectrin beta, non-erythrocytic 2)
- HNRNPH3 (heterogeneous nuclear ribonucleoprotein H3)
- CROCC (ciliary rootlet coiled-coil, rootletin)
- ANXA7 (annexin A7)
- CORO7 (coronin 7)
- GOT2 (glutamic-oxaloacetic transaminase 2)
- OXA1L (OXA1L mitochondrial inner membrane insertase)
- EFNA1 (ephrin A1)
- PMPCA (peptidase, mitochondrial processing subunit alpha)
- SLC1A4 (solute carrier family 1 member 4)
- PLEKHA6 (pleckstrin homology domain containing A6)
- MRRF (mitochondrial ribosome recycling factor)
- SCPEP1 (serine carboxypeptidase 1)
- SCAF11 (SR-related CTD associated factor 11)
- ANPEP (alanyl aminopeptidase, membrane)
- SLC7A1 (solute carrier family 7 member 1)
- HSPA2 (heat shock protein family A (Hsp70) member 2)
- TYSND1 (trypsin like peroxisomal matrix peptidase 1)
- ETHE1 (ETHE1 persulfide dioxygenase)
- WDR48 (WD repeat domain 48)
- KRT10 (keratin 10)
- BCAM (basal cell adhesion molecule (Lutheran blood group))

Lower abundance (97):
- AAMDC (adipogenesis associated Mth938 domain containing)
- ACADM (acyl-CoA dehydrogenase medium chain)
- AGPAT1 (1-acylglycerol-3-phosphate O-acyltransferase 1)
- AGR2 (anterior gradient 2, protein disulphide isomerase family member)
- AMDHD2 (amidohydrolase domain containing 2)
- ARHGEF34P (Rho guanine nucleotide exchange factor 34, pseudogene)
- ARL2BP (ARF like GTPase 2 binding protein)
- ARPIN (actin related protein 2/3 complex inhibitor)
- ASB2 (ankyrin repeat and SOCS box containing 2)
- ASXL3 (ASXL transcriptional regulator 3)
- ATF7 (activating transcription factor 7)
- ATXN3 (ataxin 3)
- BCAR1 (BCAR1 scaffold protein, Cas family member)
- CBLL1 (Cbl proto-oncogene like 1)
- CDH17 (cadherin 17)
- CDH2 (cadherin 2)
- CDK12 (cyclin dependent kinase 12)
- CEP250 (centrosomal protein 250)
- CHD5 (chromodomain helicase DNA binding protein 5)
- CNTNAP1 (contactin associated protein 1)
- CSNK2A1 (casein kinase 2 alpha 1)
- CTPS2 (CTP synthase 2)
- CTSC (cathepsin C)
- DCAKD (dephospho-CoA kinase domain containing)
- DDX59 (DEAD-box helicase 59)
- DECR2 (2,4-dienoyl-CoA reductase 2)
- EIF4E2 (eukaryotic translation initiation factor 4E family member 2)
- ELF2 (E74 like ETS transcription factor 2)
- ERI3 (ERI1 exoribonuclease family member 3)
- EXOG (exo/endonuclease G)
- FARP2 (FERM, ARH/RhoGEF and pleckstrin domain protein 2)
- FERMT2 (FERM domain containing kindlin 2)
- FGA (fibrinogen alpha chain)
- FOXP1 (forkhead box P1)
- FTSJ1 (FtsJ RNA 2'-O-methyltransferase 1)
- GCA (grancalcin)
- GCAT (glycine C-acetyltransferase)
- GPSM2 (G protein signaling modulator 2)
- GTF2E2 (general transcription factor IIE subunit 2)
- HINT3 (histidine triad nucleotide binding protein 3)
- HPCAL1 (hippocalcin like 1)
- IMPA1 (inositol monophosphatase 1)
- ISG20L2 (interferon stimulated exonuclease gene 20 like 2)
- KNG1 (kininogen 1)
- LBR (lamin B receptor)
- LOC101928860
- LSM12 (LSM12 homolog)
- LZIC (leucine zipper and CTNNBIP1 domain containing)
- MAP3K3 (mitogen-activated protein kinase kinase kinase 3)
- MBD3 (methyl-CpG binding domain protein 3)
- METTL15 (methyltransferase 15, mitochondrial 12S rRNA N4-cytidine)
- METTL5 (methyltransferase 5, N6-adenosine)
- MPP1 (MAGUK p55 scaffold protein 1)
- MTRF1L (mitochondrial translation release factor 1 like)
- MYO19 (myosin XIX)
- NAT14 (N-acetyltransferase 14 (putative))
- NBEAL1 (neurobeachin like 1)
- NDUFA3 (NADH:ubiquinone oxidoreductase subunit A3)
- NELFCD (negative elongation factor complex member C/D)
- NPC1 (NPC intracellular cholesterol transporter 1)
- NUDT9 (nudix hydrolase 9)
- OR4A7P (olfactory receptor family 4 subfamily A member 7 pseudogene)
- ORC6 (origin recognition complex subunit 6)
- OTUD4 (OTU deubiquitinase 4)
- PBK (PDZ binding kinase)
- PFDN4 (prefoldin subunit 4)
- PM20D2 (peptidase M20 domain containing 2)
- POLB (DNA polymerase beta)
- PPP1R14B (protein phosphatase 1 regulatory inhibitor subunit 14B)
- PTDSS2 (phosphatidylserine synthase 2)
- RHOT2 (ras homolog family member T2)
- RWDD4 (RWD domain containing 4)
- SEC23IP (SEC23 interacting protein)
- SEPHS1 (selenophosphate synthetase 1)
- SETD7 (SET domain containing 7, histone lysine methyltransferase)
- SFSWAP (splicing factor SWAP)
- SMG5 (SMG5 nonsense mediated mRNA decay factor)
- SUDS3 (SIN3A corepressor complex component SDS3)
- SURF2 (surfeit 2)
- SYF2 (SYF2 pre-mRNA splicing factor)
- TACC3 (transforming acidic coiled-coil containing protein 3)
- TBC1D15 (TBC1 domain family member 15)
- TENM3 (teneurin transmembrane protein 3)
- TONSL (tonsoku like, DNA repair protein)
- TRAPPC2L (trafficking protein particle complex subunit 2L)
- TRIM32 (tripartite motif containing 32)
- TSC22D4 (TSC22 domain family member 4)
- TTI1 (TELO2 interacting protein 1)
- TUB (TUB bipartite transcription factor)
- USP19 (ubiquitin specific peptidase 19)
- VRK3 (VRK serine/threonine kinase 3)
- WBP2 (WW domain binding protein 2)
- WSCD1 (WSC domain sialate O sulfotransferase 1)
- XPO4 (exportin 4)
- ZFTRAF1 (zinc finger TRAF-type and ring finger containing 1)
- ZMYND8 (zinc finger MYND-type containing 8)
- ZNF318 (zinc finger protein 318)
